Organism: Mus musculus
Source: Gene Ontology annotations
Aspect: biological process
Evidence codes: IEA electronic annotation; IGI genetic interaction; IMP mutant phenotype; ISO sequence orthology

Genes annotated directly (13):
- Ascl1 (achaete-scute family bHLH transcription factor 1): involved in, ISO; IEA
- Csf1r (colony stimulating factor 1 receptor): involved in, IMP PMID:22542597
- Dlx1 (distal-less homeobox 1): acts upstream of or within, IGI with Dlx2 (occurs in hippocampus; results in acquisition of features of GABAergic neuron) PMID:11163262
- Dlx2 (distal-less homeobox 2): acts upstream of or within, IGI with Dlx1 (occurs in hippocampus; results in acquisition of features of GABAergic neuron) PMID:11163262
- Eomes (eomesodermin): involved in, IEA
- Lhx5 (LIM homeobox protein 5): acts upstream of or within, IMP (occurs in hippocampus; results in acquisition of features of CNS neuron (sensu Vertebrata)) PMID:10325223
- Lhx8 (LIM homeobox protein 8): acts upstream of or within, IMP PMID:15978004
- Nkx2-1 (NK2 homeobox 1): acts upstream of or within, IMP (occurs in hippocampus; results in acquisition of features of somatostatin secreting cell) PMID:11163262; IMP (occurs in hippocampus; results in acquisition of features of GABAergic neuron) PMID:11163262
- Otp (orthopedia homeobox): acts upstream of or within, IMP (occurs in diencephalon; results in acquisition of features of dopaminergic neuron) PMID:17481897
- Pou3f4 (POU domain, class 3, transcription factor 4): acts upstream of or within, IMP (occurs in corpus striatum; results in acquisition of features of CNS neuron (sensu Vertebrata)) PMID:9889200
- Sox1 (SRY (sex determining region Y)-box 1): acts upstream of or within, IMP (occurs in telencephalon) PMID:15882093
- Sox2 (SRY (sex determining region Y)-box 2): acts upstream of or within, IMP (occurs in dentate gyrus) PMID:15240551
- Tbr1 (T-box brain transcription factor 1): involved in, IEA

Further genes annotated to more specific terms (66):
- Adat2 (adenosine deaminase, tRNA-specific 2)
- Adat3 (adenosine deaminase, tRNA-specific 3)
- Arx (aristaless related homeobox)
- Atg7 (autophagy related 7)
- Atp7a (ATPase, copper transporting, alpha polypeptide)
- Bcl11b (B cell leukemia/lymphoma 11B)
- Bloc1s2 (biogenesis of lysosomal organelles complex-1, subunit 2)
- Bmp2 (bone morphogenetic protein 2)
- Caps2 (calcyphosphine 2)
- Celf1 (CUGBP, Elav-like family member 1)
- Chd5 (chromodomain helicase DNA binding protein 5)
- Cntn2 (contactin 2)
- D16Ertd472e (DNA segment, Chr 16, ERATO Doi 472, expressed)
- Dclk2 (doublecortin-like kinase 2)
- Dcx (doublecortin)
- Disc1 (disrupted in schizophrenia 1)
- Drd1 (dopamine receptor D1)
- Drd2 (dopamine receptor D2)
- Elavl4 (ELAV like RNA binding protein 4)
- Emx1 (empty spiracles homeobox 1)
- Fezf2 (Fez family zinc finger 2)
- Fgf2 (fibroblast growth factor 2)
- Fgf8 (fibroblast growth factor 8)
- Fgfr2 (fibroblast growth factor receptor 2)
- Foxg1 (forkhead box G1)
- Gata2 (GATA binding protein 2)
- Gbx2 (gastrulation brain homeobox 2)
- Gdpd5 (glycerophosphodiester phosphodiesterase domain containing 5)
- Gnaq (guanine nucleotide binding protein, alpha q polypeptide)
- Hprt1 (hypoxanthine phosphoribosyltransferase 1)
- Id4 (inhibitor of DNA binding 4)
- Inhba (inhibin beta-A)
- Kcnq2 (potassium voltage-gated channel, subfamily Q, member 2)
- Lhx6 (LIM homeobox protein 6)
- Lypd6 (LY6/PLAUR domain containing 6)
- Ndnf (neuron-derived neurotrophic factor)
- Nhlh2 (nescient helix loop helix 2)
- Nr2e1 (nuclear receptor subfamily 2, group E, member 1)
- Nrp1 (neuropilin 1)
- Nrp2 (neuropilin 2)
- Ogdh (oxoglutarate (alpha-ketoglutarate) dehydrogenase (lipoamide))
- Ophn1 (oligophrenin 1)
- Pafah1b1 (platelet-activating factor acetylhydrolase, isoform 1b, subunit 1)
- Pax6 (paired box 6)
- Pex5 (peroxisomal biogenesis factor 5)
- Plxna1 (plexin A1)
- Plxna3 (plexin A3)
- Psen1 (presenilin 1)
- Rac1 (Rac family small GTPase 1)
- Rac3 (Rac family small GTPase 3)
- Rapgef2 (Rap guanine nucleotide exchange factor (GEF) 2)
- Scyl2 (SCY1-like 2 (S. cerevisiae))
- Sema3a (sema domain, immunoglobulin domain (Ig), short basic domain, secreted, (semaphorin) 3A)
- Sema3e (sema domain, immunoglobulin domain (Ig), short basic domain, secreted, (semaphorin) 3E)
- Shank3 (SH3 and multiple ankyrin repeat domains 3)
- Sin3a (SIN3 transcription regulator family member A)
- Slc4a10 (solute carrier family 4, sodium bicarbonate cotransporter-like, member 10)
- Tfap2a (transcription factor AP-2, alpha)
- Tfap2c (transcription factor AP-2, gamma)
- Tox (thymocyte selection-associated high mobility group box)
- Ubb (ubiquitin B)
- Uqcrq (ubiquinol-cytochrome c reductase, complex III subunit VII)
- Wnt4 (WNT family member 4)
- Zfp335 (zinc finger protein 335)
- Zmiz1 (zinc finger, MIZ-type containing 1)
- Zswim6 (zinc finger SWIM-type containing 6)

GO term: forebrain neuron differentiation
The process in which a relatively unspecialized cell acquires specialized features of a neuron that will reside in the forebrain.
Identifier: GO:0021879
Parent terms: is a central nervous system neuron differentiation; part of forebrain generation of neurons
Child terms with annotated genes: striatal medium spiny neuron differentiation (4); forebrain neuron fate commitment (9); forebrain neuron development (38); cerebral cortex neuron differentiation (33); thyroid-stimulating hormone-secreting cell differentiation (4)
